Organism: Caenorhabditis elegans
Source: Gene Ontology annotations
Aspect: cellular component
Evidence codes: IBA biological aspect of ancestor; IEA electronic annotation

Genes annotated directly (4):
- D1007.4 (AD domain-containing protein): part of, IBA
- F10E9.5 (uncharacterized protein): part of, IEA; IBA
- mel-46 (ATP-dependent RNA helicase;Helicase C-terminal domain-containing protein): part of, IBA
- smi-1 (Gem-associated protein 2): part of, IBA; IEA

GO term: SMN complex
A protein complex that contains the survival motor neuron (SMN) protein and at least eight additional integral components, including the Gemin2-8 and Unrip proteins; the complex is found in the cytoplasm and in nuclear Gems, and is involved in spliceosomal snRNP assembly in the cytoplasm and in pre-mRNA splicing in the nucleus.
Identifier: GO:0032797
Synonyms: SMN core complex; survival motor neuron complex
Parent terms: is a Sm-like protein family complex; part of SMN-Sm protein complex
